Disease: immunodeficiency 84
Species: Homo sapiens
Database: GenCC gene-disease validity submissions
Identifier: MONDO:0030333

Genes (1):
- IKZF3 (IKAROS family zinc finger 3): limited (autosomal dominant, Ambry Genetics); moderate (autosomal dominant, ClinGen) PMID:34155405 PMID:34694366; strong (autosomal dominant, Labcorp Genetics (formerly Invitae)) PMID:12574333 PMID:14718515; strong (autosomal dominant, PanelApp Australia) PMID:34155405
